Disease: autosomal recessive intellectual developmental disorder 43
Species: Drosophila melanogaster
Database: Alliance of Genome Resources disease annotations
Description: An autosomal recessive intellectual developmental disorder that is characterized by impaired intellectual development, poor language skills, short stature, and dysmorphic features and that has material basis in homozygous mutation in the KIAA1033 gene (WASHC4) on chromosome 12q23. Some patients may have significant motor delays.
Identifier: DOID:0081207
Synonyms: INTELLECTUAL DISABILITY, AUTOSOMAL RECESSIVE 43; Mental Retardation, Autosomal Recessive 43; MRT43; WASHC4-RELATED CONDITION
Parent terms: is a autosomal recessive intellectual developmental disorder
Evidence codes: IEA electronic annotation

Associated genes (1):
- SWIP (Strumpellin and WASH-interacting protein): implicated via orthology, IEA based on WASHC4 (Hsa)
